Gene set: glycoprotein network
Species: Homo sapiens
Database: Harmonizome dataset COMPARTMENTS Text-mining Protein Localization Evidence Scores
Description: An extracellular matrix part that consists of cross-linked glycoproteins. (Gene Ontology, GO_0048222)
Set type: cellular component
Association: protein-cellular component associations from automated text-mining of biomedical literature
Measurement: association by text-mining

Genes (43):
- AGPS (alkylglycerone phosphate synthase)
- CABYR (calcium binding tyrosine phosphorylation regulated)
- GNB1L (G protein subunit beta 1 like)
- FSCB (fibrous sheath CABYR binding protein)
- EXT1 (exostosin glycosyltransferase 1)
- ARAF (A-Raf proto-oncogene, serine/threonine kinase)
- LSM4 (LSM4 homolog, U6 small nuclear RNA and mRNA degradation associated)
- LSG1 (large 60S subunit nuclear export GTPase 1)
- RPLP1 (ribosomal protein lateral stalk subunit P1)
- CYP51A1 (cytochrome P450 family 51 subfamily A member 1)
- PCTP (phosphatidylcholine transfer protein)
- ATXN2 (ataxin 2)
- EBF1 (EBF transcription factor 1)
- PTMS (parathymosin)
- MLLT1 (MLLT1 super elongation complex subunit)
- PEX1 (peroxisomal biogenesis factor 1)
- MCRIP2 (MAPK regulated corepressor interacting protein 2)
- LYST (lysosomal trafficking regulator)
- CYP20A1 (cytochrome P450 family 20 subfamily A member 1)
- ASNS (asparagine synthetase (glutamine-hydrolyzing))
- AHCY (adenosylhomocysteinase)
- GUSB (glucuronidase beta)
- GALP (galanin like peptide)
- TP53INP1 (tumor protein p53 inducible nuclear protein 1)
- MPG (N-methylpurine DNA glycosylase)
- PPP1R15A (protein phosphatase 1 regulatory subunit 15A)
- PYCR1 (pyrroline-5-carboxylate reductase 1)
- SPAG9 (sperm associated antigen 9)
- PIN1 (peptidylprolyl cis/trans isomerase, NIMA-interacting 1)
- CEL (carboxyl ester lipase)
- RTN4R (reticulon 4 receptor)
- ANXA6 (annexin A6)
- EIF2AK3 (eukaryotic translation initiation factor 2 alpha kinase 3)
- RHEB (Ras homolog, mTORC1 binding)
- ATN1 (atrophin 1)
- MGP (matrix Gla protein)
- CSN2 (casein beta)
- SERPINA4 (serpin family A member 4)
- OLR1 (oxidized low density lipoprotein receptor 1)
- SDF4 (stromal cell derived factor 4)
- FLG (filaggrin)
- LAP3 (leucine aminopeptidase 3)
- ATF4 (activating transcription factor 4)
